Organism: Mus musculus
Source: Alliance of Genome Resources curated wild-type expression
Aspect: anatomical structure

Genes expressed here (6):
- Acta2 (actin alpha 2, smooth muscle, aorta): (TS21, RT-PCR) PMID:20013655
- Bmp4 (bone morphogenetic protein 4): (TS21, RT-PCR) PMID:20013655; (TS20, RT-PCR) PMID:20013655
- Gli1 (GLI-Kruppel family member GLI1): (TS21, RT-PCR) PMID:20013655; (TS20, RT-PCR) PMID:20013655
- Ptch1 (patched 1): (TS20, RT-PCR) PMID:20013655; (TS21, RT-PCR) PMID:20013655
- Srf (serum response factor): (TS20, RT-PCR) PMID:20013655; (TS21, RT-PCR) PMID:20013655
- Tgfb1 (transforming growth factor, beta 1): (TS21, RT-PCR) PMID:20013655; (TS20, RT-PCR) PMID:20013655

Structure: serosa of primitive bladder
The serosa of primitive bladder (spbl) (TS:20-TS:21). The outermost layer of the bladder is comprised of either a serosa or an adventitia. The serosa (or serous membrane) of the primitive bladder, where the outer surface is covered by simple epithelium. Most of the bladder will be covered by serosa, but early when the primitive bladder is not developed and later in some regions (i.e. closer toward the urethra) there will instead be an adventitia. As the organs develop, more of the bladder is covered by serosa and less by an adventitia.
Identifier: EMAPA:36094
Parent terms: part of outer layer of primitive bladder
